GO term: 3'-deoxyribose phosphate lyase activity
Species: Candida parapsilosis CDC317
Database: Gene Ontology annotations
Description: Catalysis of the conversion of a 3'-deoxyribose phosphate in DNA to a 3'-phosphate.
Identifier: GO:0106334
Parent terms: is a lyase activity; is a catalytic activity, acting on DNA
Aspect: molecular function
Evidence codes: IEA electronic annotation

Genes annotated directly (1):
- CPAR2_102960 (uncharacterized protein): enables, IEA
